Organism: Mus musculus
Source: DIANA-TarBase v9

Targets supported by HITS-CLIP (2):
Atxn3, Pcbp1

microRNA: mmu-miR-130a-5p
